Organism: Homo sapiens
Source: ChEA3 tissue library, hematopoietic
Content: genes co-expressed with the factor in samples of this tissue

Co-expressed genes (300):
SP6, BAMBI, SALL1, KRT8, SLCO2A1, DIO3, HAND1, SOX17, NES, SPRY4, PODXL, RPRM, EVX1, TENM3, RP11-359E7.3, APLNR, COL11A1, LIN28A, MYL7, NKX1-2, FBN2, BMP4, CLDN6, PRTG, FLRT3,
KRT16P2, OR7E101P, GJA1, COL4A6, KRT18, SP5, IRS4, FBXO2, COL26A1, KRT16P1, ACTC1, DAB2IP, FTH1P2, SFRP2, MATN3, TBXT, SHISA6, PEG10, KRT16P3, LRRN1, CST1, HAPLN1, NTS, CAMSAP3, ITLN2,
SYTL5, GATA4, CST2, GPRC5B, FSCN1, ARHGAP40, OR5H5P, PITX2, LYPD6, FTH1P15, GATA6, ZIC3, TUBB2B, SHISA3, SERPINH1, LHX1, VANGL2, CCKBR, PLCG1, SEPTIN10, CDX2, AFDN, IGSF3, ART5, TEAD1,
ISM1, RCOR2, FBXL7, LIN28B, LOC100421166, NUAK1, ANO4, GLI3, WLS, RHOBTB3, MAP1B, SLC39A2, GPR37, MAGEB17, IGF2BP1, TRDV3, FLNC, NLGN4X, COL4A1, CFC1B, COL5A2, SLC7A8, ANKRD1, CELSR1, CACNA2D2,
MMP15, TRABD2B, FREM2, CST4, AMOTL2, BLK, RP11-40A7.2, LRIG3, SMAD6, ALPK3, RP11-746P2.3, EFS, DAG1, COL4A2, GRB7, EPHA2, TBC1D9, MDK, RSPO2, OLFM2, KDR, VOPP1, ITGB1, MYO3A, CDH2,
MSX2, PCDHA12, FCMR, ITGAV, PRAG1, PRR9, ID3, HAS2, RP11-746M1.2, BMP2, ITPR3, KB-1269D1.8, DOK4, GOLGA2P7, RP1-172N19.1, COL9A3, PFN2, TMEM54, ROR2, PCDH1, B4GALNT4, ATP12A, SOX9, KITLG, LINGO1,
HSFX1, CDH11, CALCR, GPC4, PCGF2, KRT8P36, DISP3, COL5A1, FBXO10, FLT1, PACSIN3, DSP, FERMT2, EPS8L2, PTMS, SMARCA1, SIPA1L2, CD276, PCBP4, FZD7, CNTNAP2, KLC2, KLHL4, ARHGEF16, HSPB8,
VAV2, RP11-815I9.3, DBN1, RALGPS2, ARHGEF25, CDH24, PTPRU, FBLN2, PALM3, TBX3, ARHGAP24, CRABP2, RP5-1155K23.4, COL18A1, ADAMTS19, TNC, PCDHA11, ARMCX2, FBN3, ADAMTS12, LSR, INPP5F, MEX3A, SNPH, CFC1,
TRAJ57, ZFYVE9P2, PRSS35, TRAJ58, SNX7, SLC26A10P, KIF1A, GSC, PLXNA1, SH3PXD2B, TRAJ59, ADGRL2, CDC42BPB, AMIGO2, CGNL1, MYO1B, BMF, FIBIN, ANTXR1, DLG5, CRIPTO, TRAJ12, GAL, RBM24, VSTM2B,
TRAF4, RSPO3, MARK1, FCRLA, PTPN21, MCHR1, SCD, CTXN1, IGFBPL1, DDR1, LGR5, MRGPRX4, GRP, EMX1, UNC5B, ZIC2, LBH, FGF19, PRIMA1, ATN1, LAMA5, SRMS, AC010086.1, NFE2L1, ZNF423,
SC5D, P3H2, GGA2, CACNG7, PERP, RAB15, APP, FRAS1, MID2, ARHGAP39, HCN4, SCARF2, SPOCK2, HOXC4, CD79A, SLC4A2, SNRNP70, PMP22, CELSR2, TFAP2A, MARCKSL1, FMOD, CBARP, CNOT12, SEPTIN9,
NCKAP1, PRSS1, TP53I11, NLGN2, ADAMTS7, ALG1L7P, HEPH, NRP2, LEFTY1, CARD11, LEFTY2, L1CAM, MS4A1, B4GALNT1, CEP170B, PXDN, ST6GALNAC3, PWWP3B, CAMSAP2, CER1, GSTA2, LGR4, FIGNL2, RASSF10, HEY2

Transcription factor: TEAD2 (TEA domain transcription factor 2)
